# Spinal_cord (part 4 of 4)

Organism: Homo sapiens
Source: Enrichr library Jensen TISSUES
Set type: genes or proteins expressed in a tissue or cell type
Resource: http://tissues.jensenlab.org/

Genes, continued:
SECTM1, SEH1L, SEL1L, SELE, SELENBP1, SELENOF, SELENOH, SELENOI, SELENOK, SELENOM, SELENON, SELENOO, SELENOS, SELENOW, SELPLG, SEM1, SEMA3C, SEMA3D, SEMA3G, SEMA4A, SEMA4B, SEMA4C, SEMA4D, SEMA4F, SEMA4G,
SEMA5A, SEMA6A, SEMA6B, SEMA6D, SEMA7A, SEMG1, SEMG2, SENP5, SENP6, SENP8, SEPHS1, SEPHS2, SEPSECS, SEPTIN1, SEPTIN10, SEPTIN11, SEPTIN14, SEPTIN2, SEPTIN3, SEPTIN4, SEPTIN5, SEPTIN6, SEPTIN7, SEPTIN8, SEPTIN9,
SERAC1, SERBP1, SERF1A, SERF2, SERGEF, SERINC1, SERINC3, SERINC5, SERP1, SERPINA1, SERPINA3, SERPINA4, SERPINA6, SERPINA7, SERPINB1, SERPINB6, SERPINB8, SERPINB9, SERPINC1, SERPIND1, SERPINE1, SERPINE2, SERPINF1, SERPINF2, SERPING1,
SERPINH1, SERPINI1, SERPINI2, SERTAD4, SESN1, SESN3, SESTD1, SET, SETBP1, SETD1A, SETD1B, SETD3, SETD4, SETD6, SETD7, SETDB1, SETMAR, SETX, SEZ6, SEZ6L, SF1, SF3A1, SF3A2, SF3A3, SF3B1,
SF3B2, SF3B3, SF3B4, SF3B5, SF3B6, SFMBT2, SFN, SFPQ, SFRP1, SFRP2, SFRP4, SFRP5, SFSWAP, SFT2D1, SFT2D2, SFT2D3, SFTPA2, SFXN1, SFXN3, SFXN4, SFXN5, SGCB, SGCD, SGCE, SGCG,
SGCZ, SGF29, SGIP1, SGK1, SGK2, SGMS1, SGMS2, SGPL1, SGSH, SGSM1, SGSM2, SGSM3, SGTA, SGTB, SH2B1, SH2D2A, SH2D3A, SH2D3C, SH2D4A, SH3BGRL, SH3BGRL2, SH3BGRL3, SH3BP1, SH3BP2, SH3BP4,
SH3BP5, SH3BP5L, SH3D19, SH3GL1, SH3GL2, SH3GL3, SH3GLB1, SH3GLB2, SH3KBP1, SH3PXD2A, SH3PXD2B, SH3RF1, SH3TC1, SH3TC2, SH3YL1, SHANK1, SHARPIN, SHB, SHC1, SHC3, SHC4, SHF, SHFL, SHH, SHISA4,
SHISA5, SHKBP1, SHLD2, SHMT1, SHMT2, SHOC2, SHPK, SHPRH, SHROOM1, SHROOM2, SHROOM3, SHROOM4, SHTN1, SIAE, SIAH1, SIDT1, SIDT2, SIGLEC10, SIGLEC11, SIGLEC8, SIGMAR1, SIK1, SIK2, SIK3, SIKE1,
SIMC1, SIN3A, SIN3B, SIPA1, SIPA1L1, SIPA1L2, SIPA1L3, SIRAL1, SIRAL2, SIRPA, SIRPB1, SIRPB2, SIRPG, SIRT1, SIRT2, SIRT3, SIRT5, SIVA1, SIX1, SIX2, SIX4, SIX5, SKA3, SKAP2, SKI,
SKIC2, SKIC3, SKIC8, SKIL, SKP1, SKP2, SLA, SLAIN1, SLAIN2, SLBP, SLC10A1, SLC10A3, SLC10A4, SLC11A1, SLC11A2, SLC12A1, SLC12A2, SLC12A4, SLC12A5, SLC12A6, SLC12A9, SLC13A3, SLC13A4, SLC14A1, SLC15A2,
SLC15A3, SLC15A4, SLC16A1, SLC16A10, SLC16A2, SLC16A3, SLC16A4, SLC16A5, SLC16A6, SLC16A8, SLC16A9, SLC17A5, SLC17A6, SLC17A7, SLC18A2, SLC18B1, SLC19A2, SLC1A2, SLC1A3, SLC1A4, SLC1A5, SLC1A6, SLC20A1, SLC20A2, SLC22A14,
SLC22A15, SLC22A17, SLC22A2, SLC22A23, SLC22A5, SLC22A6, SLC23A1, SLC23A2, SLC24A2, SLC24A4, SLC25A1, SLC25A10, SLC25A11, SLC25A12, SLC25A13, SLC25A15, SLC25A16, SLC25A18, SLC25A19, SLC25A20, SLC25A22, SLC25A23, SLC25A24, SLC25A25, SLC25A26,
SLC25A27, SLC25A28, SLC25A29, SLC25A3, SLC25A31, SLC25A33, SLC25A35, SLC25A36, SLC25A37, SLC25A38, SLC25A4, SLC25A41, SLC25A42, SLC25A44, SLC25A46, SLC25A5, SLC25A51, SLC25A52, SLC25A6, SLC26A10P, SLC26A11, SLC26A2, SLC27A1, SLC27A4, SLC27A6,
SLC29A1, SLC29A2, SLC29A4, SLC2A1, SLC2A14, SLC2A3, SLC2A4RG, SLC2A5, SLC2A6, SLC2A8, SLC30A1, SLC30A4, SLC30A5, SLC30A6, SLC30A7, SLC30A9, SLC31A1, SLC31A2, SLC32A1, SLC33A1, SLC33A2, SLC35A1, SLC35A2, SLC35A3, SLC35A4,
SLC35A5, SLC35B1, SLC35B2, SLC35B4, SLC35D2, SLC35E1, SLC35E2A, SLC35E2B, SLC35E3, SLC35F5, SLC35F6, SLC35H1, SLC36A1, SLC36A2, SLC37A3, SLC38A1, SLC38A12, SLC38A2, SLC38A5, SLC39A1, SLC39A10, SLC39A11, SLC39A3, SLC39A4, SLC39A6,
SLC39A7, SLC39A8, SLC39A9, SLC3A1, SLC3A2, SLC40A1, SLC41A1, SLC41A2, SLC41A3, SLC43A2, SLC43A3, SLC44A1, SLC44A2, SLC44A3, SLC45A3, SLC45A4, SLC46A1, SLC46A2, SLC46A3, SLC47A1, SLC47A2, SLC48A1, SLC49A3, SLC49A4, SLC4A1,
SLC4A10, SLC4A1AP, SLC4A2, SLC4A3, SLC4A4, SLC4A5, SLC4A7, SLC4A8, SLC5A11, SLC5A2, SLC5A6, SLC5A7, SLC66A1, SLC66A2, SLC67A1, SLC67A2, SLC6A1, SLC6A11, SLC6A12, SLC6A13, SLC6A2, SLC6A20, SLC6A3, SLC6A4, SLC6A5,
SLC6A6, SLC6A8, SLC6A9, SLC71A1, SLC71A2, SLC71A3P, SLC75A1, SLC7A1, SLC7A11, SLC7A14, SLC7A2, SLC7A5, SLC7A6, SLC7A7, SLC7A8, SLC8A1, SLC8A2, SLC8A3, SLC8B1, SLC9A1, SLC9A2, SLC9A4, SLC9A6, SLC9A7, SLC9A8,
SLC9A9, SLC9B2, SLC9D1, SLCO1A2, SLCO2B1, SLCO3A1, SLCO4A1, SLF1, SLF2, SLFN11, SLFN13, SLFN5, SLIRP, SLIT2, SLIT3, SLITRK1, SLITRK2, SLK, SLMAP, SLPI, SLTM, SLU7, SLX4, SLX9, SMAD1,
SMAD2, SMAD3, SMAD4, SMAD5, SMAD9, SMAP1, SMAP2, SMARCA1, SMARCA2, SMARCA4, SMARCA5, SMARCAD1, SMARCAL1, SMARCB1, SMARCC1, SMARCC2, SMARCD1, SMARCD2, SMARCD3, SMARCE1, SMC1A, SMC1B, SMC2, SMC3, SMC4,
SMC5, SMC6, SMCHD1, SMCO4, SMCR8, SMDT1, SMG1, SMG5, SMG6, SMG7, SMG9, SMIM14, SMIM19, SMIM29, SMIM5, SMIM7, SMN1, SMN2, SMNDC1, SMOC1, SMOC2, SMOX, SMPD1, SMPD2, SMPD3,
SMPD4, SMS, SMTN, SMU1, SMUG1, SMYD2, SMYD3, SMYD4, SMYD5, SNAP23, SNAP25, SNAP29, SNAP47, SNAP91, SNAPC1, SNAPC2, SNAPC3, SNAPC4, SNAPC5, SNAPIN, SNCA, SNCB, SNCG, SND1, SNED1,
SNF8, SNHG32, SNIP1, SNN, SNPH, SNRK, SNRNP200, SNRNP25, SNRNP27, SNRNP40, SNRNP48, SNRNP70, SNRPA, SNRPA1, SNRPB, SNRPB2, SNRPC, SNRPD1, SNRPD2, SNRPD3, SNRPE, SNRPF, SNRPG, SNRPN, SNTA1,
SNTB1, SNTB2, SNU13, SNUPN, SNURF, SNX1, SNX10, SNX11, SNX12, SNX13, SNX14, SNX15, SNX17, SNX18, SNX19, SNX2, SNX21, SNX22, SNX24, SNX25, SNX27, SNX29, SNX3, SNX30, SNX32,
SNX33, SNX4, SNX5, SNX6, SNX7, SNX8, SNX9, SOAT1, SOBP, SOCS2, SOCS3, SOCS4, SOCS5, SOCS7, SOD1, SOD2, SOD3, SON, SORBS1, SORBS2, SORBS3, SORCS2, SORD, SORL1, SORT1,
SOS1, SOS2, SOWAHA, SOX1, SOX10, SOX11, SOX12, SOX13, SOX17, SOX18, SOX2, SOX21, SOX3, SOX4, SOX5, SOX6, SOX8, SOX9, SP100, SP110, SP140L, SP2, SP7, SPACA9, SPACDR,
SPAG11B, SPAG16, SPAG7, SPAG8, SPAG9, SPANXC, SPARC, SPARCL1, SPART, SPAST, SPATA13, SPATA19, SPATA2, SPATA20, SPATA2L, SPATA31F1, SPATA6, SPATA7, SPATS2, SPATS2L, SPCS1, SPCS2, SPCS3, SPDL1, SPDYA,
SPDYE1, SPDYE3, SPECC1, SPECC1L, SPEF2, SPEG, SPEN, SPG11, SPG21, SPG7, SPHAR, SPHK2, SPI1, SPIDR, SPIN1, SPINDOC, SPINK4, SPINT2, SPIRE1, SPIRE2, SPMIP2, SPMIP4, SPMIP5, SPMIP6, SPNS1,
SPNS2, SPNS3, SPOCK1, SPOCK2, SPOCK3, SPON2, SPOP, SPOPL, SPOUT1, SPP1, SPP2, SPPL2A, SPPL3, SPR, SPRED1, SPRED2, SPRING1, SPRR1B, SPRR2A, SPRR2B, SPRR2D, SPRR2E, SPRR2F, SPRR2G, SPRR4,
SPRY1, SPRY2, SPRY4, SPRYD3, SPRYD4, SPRYD7, SPSB1, SPSB3, SPTA1, SPTAN1, SPTB, SPTBN1, SPTBN2, SPTBN4, SPTBN5, SPTLC1, SPTLC2, SPTSSA, SPTY2D1, SPZ1, SQLE, SQOR, SQSTM1, SRA1, SRC,
SRCAP, SRCIN1, SRD5A1, SRD5A3, SREBF1, SREBF2, SREK1, SRF, SRFBP1, SRGAP1, SRGAP2, SRGAP3, SRI, SRM, SRP14, SRP19, SRP54, SRP68, SRP72, SRP9, SRPK1, SRPK2, SRPK3, SRPRA, SRPRB,
SRPX, SRPX2, SRR, SRRD, SRRM1, SRRM2, SRRT, SRSF1, SRSF10, SRSF11, SRSF2, SRSF3, SRSF4, SRSF5, SRSF6, SRSF7, SRSF9, SRXN1, SS18, SS18L1, SS18L2, SSB, SSBP1, SSBP2, SSBP3,
SSBP4, SSC5D, SSH1, SSH2, SSH3, SSNA1, SSPN, SSR1, SSR2, SSR3, SSR4, SSRP1, SST, SSTR1, SSTR2, SSTR4, SSU72, ST13, ST18, ST3GAL2, ST3GAL3, ST3GAL4, ST3GAL5, ST3GAL6, ST6GAL1,
ST6GALNAC3, ST6GALNAC4, ST6GALNAC6, ST8SIA1, ST8SIA3, ST8SIA6, STAB1, STAG1, STAG2, STAG3, STAM, STAM2, STAMBP, STARD10, STARD13, STARD3, STARD3NL, STARD4, STARD5, STARD7, STARD8, STARD9, STAT1, STAT2, STAT3,
STAT4, STAT5A, STAT5B, STAT6, STAU1, STAU2, STBD1, STC1, STEAP2, STEAP3, STEAP4, STEEP1, STIM1, STIM2, STING1, STIP1, STK10, STK11, STK17A, STK17B, STK25, STK26, STK3, STK31, STK33,
STK35, STK38, STK38L, STK39, STK4, STK40, STMN1, STMN2, STMN3, STMN4, STN1, STOM, STOML1, STOML2, STOML3, STON1, STON2, STOX1, STOX2, STPG4, STRADB, STRAP, STRBP, STRIP1, STRN,
STRN3, STRN4, STS, STT3A, STT3B, STUB1, STUM, STX10, STX11, STX12, STX16, STX17, STX18, STX1A, STX1B, STX2, STX3, STX4, STX5, STX6, STX7, STX8, STXBP1, STXBP2, STXBP3,
STXBP5, STXBP5L, STXBP6, STYXL2, SUB1, SUCLA2, SUCLG1, SUCLG2, SUCO, SUDS3, SUGP1, SUGP2, SUGT1, SULT1A1, SULT1A2, SULT1A3, SULT1A4, SULT4A1, SUMF2, SUMO1, SUMO2, SUMO3, SUMO4, SUN1, SUN2,
SUOX, SUPT16H, SUPT20H, SUPT4H1, SUPT5H, SUPT6H, SUPV3L1, SURF1, SURF2, SURF4, SURF6, SUSD1, SUSD2, SUSD4, SUSD6, SV2A, SV2B, SV2C, SVIL, SVIP, SWAP70, SWSAP1, SWT1, SYAP1, SYBU,
SYCP1, SYDE1, SYF2, SYK, SYMPK, SYN1, SYN3, SYNC, SYNCRIP, SYNDIG1, SYNE1, SYNE2, SYNE3, SYNE4, SYNGAP1, SYNGR1, SYNGR2, SYNGR3, SYNJ1, SYNJ2, SYNJ2BP, SYNM, SYNPO, SYNPO2, SYNRG,
SYP, SYPL1, SYS1, SYT1, SYT10, SYT11, SYT12, SYT15, SYT17, SYT2, SYT3, SYT4, SYT5, SYT8, SYT9, SYTL2, SYTL4, SYVN1, SZRD1, SZT2, TAB1, TAB2, TAB3, TAC3, TACC1,
TACC2, TACO1, TADA1, TADA2A, TADA2B, TADA3, TAF1, TAF10, TAF12, TAF15, TAF1C, TAF1D, TAF1L, TAF2, TAF3, TAF4, TAF4B, TAF5, TAF5L, TAF6, TAF7, TAF8, TAF9, TAF9B, TAFAZZIN,
TAGAP, TAGLN, TAGLN2, TAGLN3, TAL1, TALDO1, TAMALIN, TAMM41, TANC1, TANC2, TANGO2, TANGO6, TAOK1, TAOK2, TAOK3, TAP1, TAP2, TAPBP, TAPBPL, TAPT1, TARBP1, TARDBP, TARS1, TARS2, TARS3,
TAS2R14, TAS2R39, TASOR, TASOR2, TATDN1, TATDN3, TAX1BP1, TAX1BP3, TBC1D10B, TBC1D12, TBC1D13, TBC1D14, TBC1D15, TBC1D17, TBC1D19, TBC1D2, TBC1D22A, TBC1D22B, TBC1D23, TBC1D24, TBC1D25, TBC1D2B, TBC1D3, TBC1D32, TBC1D4,
TBC1D5, TBC1D7, TBC1D8, TBC1D8B, TBC1D9, TBC1D9B, TBCA, TBCB, TBCC, TBCCD1, TBCD, TBCE, TBCEL, TBCK, TBK1, TBKBP1, TBL1X, TBL1XR1, TBL1Y, TBL2, TBP, TBR1, TBX21, TBXAS1, TBXT,
TCAF1, TCAIM, TCEA1, TCEA2, TCEAL1, TCEAL2, TCEAL3, TCEAL4, TCEAL5, TCEAL6, TCEAL7, TCEAL8, TCEAL9, TCEANC2, TCERG1, TCF12, TCF15, TCF20, TCF25, TCF3, TCF4, TCF7, TCF7L1, TCF7L2, TCFL5,
TCHH, TCHP, TCIM, TCIRG1, TCN2, TCOF1, TCP1, TCP11L1, TCP11L2, TCTA, TCTN1, TCTN3, TDG, TDP2, TDRD7, TDRKH, TEAD1, TEAD2, TEAD3, TECPR1, TECPR2, TECR, TEDC1, TEF, TEKTL1,
TENT2, TENT4A, TENT4B, TENT5A, TENT5B, TENT5D, TEP1, TEPSIN, TERF1, TERF2, TERF2IP, TERT, TES, TESC, TESK1, TESK2, TESMIN, TET1, TET2, TET3, TEX10, TEX13B, TEX14, TEX15, TEX2,
TEX261, TEX264, TF, TFAM, TFAP4, TFB2M, TFCP2, TFDP1, TFDP2, TFE3, TFEB, TFF1, TFG, TFIP11, TFPI, TFPI2, TFPT, TFRC, TG, TGDS, TGFA, TGFB1, TGFB1I1, TGFB2, TGFB3,
TGFBI, TGFBR1, TGFBR2, TGFBR3, TGFBRAP1, TGIF2, TGM2, TGM4, TGM5, TGOLN2, TH, THAP11, THAP12, THAP4, THAP5, THAP7, THBD, THBS1, THBS2, THBS3, THBS4, THEM6, THEMIS2, THG1L, THNSL1,
THNSL2, THOC2, THOC3, THOC5, THOC6, THOC7, THOP1, THRA, THRAP3, THRSP, THSD4, THSD7A, THTPA, THUMPD1, THUMPD3, THY1, THYN1, TIA1, TIAL1, TIAM1, TICAM1, TICAM2, TIGAR, TIGD1, TIGD1L2,
TIGD3, TIGD5, TIGD7, TIMCC, TIMM10, TIMM10B, TIMM13, TIMM17B, TIMM21, TIMM22, TIMM23B, TIMM29, TIMM44, TIMM50, TIMM8A, TIMM8B, TIMM9, TIMMDC1, TIMP1, TIMP2, TIMP3, TIMP4, TINAGL1, TINF2, TIPARP,
TIPRL, TJAP1, TJP1, TJP2, TJP3, TK1, TK2, TKFC, TKT, TLCD3A, TLCD5, TLE1, TLE2, TLE3, TLE4, TLE5, TLE6, TLK1, TLK2, TLN1, TLN2, TLR2, TLR4, TLR6, TLR7,
TLR9, TLX2, TM2D1, TM2D2, TM2D3, TM4SF1, TM4SF4, TM6SF1, TM6SF2, TM7SF2, TM7SF3, TM9SF1, TM9SF2, TM9SF3, TM9SF4, TMA7, TMBIM1, TMBIM6, TMC2, TMC5, TMC6, TMC7, TMCC1, TMCC2, TMCC3,
TMCO1, TMED1, TMED10, TMED2, TMED4, TMED5, TMED8, TMED9, TMEFF2, TMEM100, TMEM106A, TMEM106B, TMEM106C, TMEM109, TMEM11, TMEM115, TMEM116, TMEM119, TMEM121B, TMEM123, TMEM126A, TMEM126B, TMEM127, TMEM128, TMEM129,
TMEM130, TMEM131, TMEM132A, TMEM132B, TMEM138, TMEM139, TMEM140, TMEM141, TMEM144, TMEM145, TMEM147, TMEM14A, TMEM14B, TMEM14C, TMEM150A, TMEM151A, TMEM160, TMEM161A, TMEM163, TMEM165, TMEM168, TMEM169, TMEM170A, TMEM175, TMEM176A,
TMEM176B, TMEM178A, TMEM18, TMEM181, TMEM183A, TMEM184B, TMEM184C, TMEM192, TMEM203, TMEM205, TMEM208, TMEM209, TMEM216, TMEM219, TMEM222, TMEM223, TMEM230, TMEM237, TMEM242, TMEM245, TMEM248, TMEM25, TMEM252, TMEM254, TMEM255A,
TMEM256, TMEM258, TMEM259, TMEM260, TMEM263, TMEM268, TMEM33, TMEM35A, TMEM35B, TMEM37, TMEM38A, TMEM39A, TMEM41A, TMEM41B, TMEM42, TMEM43, TMEM44, TMEM47, TMEM50A, TMEM50B, TMEM51, TMEM54, TMEM59, TMEM59L, TMEM62,
TMEM63A, TMEM63B, TMEM63C, TMEM64, TMEM65, TMEM68, TMEM69, TMEM70, TMEM74, TMEM80, TMEM87A, TMEM87B, TMEM89, TMEM8B, TMEM9, TMEM97, TMEM98, TMEM9B, TMF1, TMLHE, TMOD1, TMOD2, TMOD3, TMOD4, TMPO,
TMPPE, TMPRSS13, TMPRSS5, TMPRSS6, TMSB10, TMSB4X, TMSB4XP4, TMSB4Y, TMT1A, TMT1B, TMTC1, TMTC2, TMTC3, TMTC4, TMUB1, TMUB2, TMX1, TMX2, TMX3, TMX4, TNC, TNFAIP1, TNFAIP2, TNFAIP3, TNFAIP6,
TNFRSF10B, TNFRSF10C, TNFRSF10D, TNFRSF11B, TNFRSF12A, TNFRSF14, TNFRSF1B, TNFRSF21, TNFRSF25, TNFSF10, TNFSF13, TNFSF4, TNFSF9, TNIK, TNIP1, TNIP2, TNIP3, TNK2, TNKS, TNKS2, TNNC1, TNNC2, TNNI1, TNNI2, TNNI3,
TNNI3K, TNPO1, TNPO2, TNPO3, TNR, TNRC6A, TNRC6B, TNRC6C, TNS1, TNS2, TNS3, TNXB, TOB1, TOB2, TOGARAM1, TOLLIP, TOM1, TOM1L1, TOM1L2, TOMM20, TOMM22, TOMM34, TOMM40, TOMM40L, TOMM5,
TOMM7, TOMM70, TONSL, TOP1, TOP2A, TOP2B, TOP3A, TOP6BL, TOPAZ1, TOPBP1, TOPORS, TOR1A, TOR1AIP1, TOR1AIP2, TOR1B, TOR3A, TOX4, TP53, TP53BP1, TP53BP2, TP53I11, TP53I3, TP53INP1, TP53INP2, TP53RK,
TP63, TPBG, TPCN1, TPCN2, TPD52, TPD52L1, TPD52L2, TPGS1, TPGS2, TPH1, TPH2, TPI1, TPM1, TPM2, TPM4, TPMT, TPP1, TPP2, TPPP, TPPP2, TPPP3, TPR, TPRA1, TPRG1L, TPRKB,
TPRN, TPSAB1, TPSD1, TPST1, TPT1, TPTE, TPTE2, TPX2, TRA2A, TRA2B, TRADD, TRAF3, TRAF3IP2, TRAF4, TRAF6, TRAF7, TRAFD1, TRAK1, TRAK2, TRAM1, TRAM2, TRAP1, TRAPPC1, TRAPPC10, TRAPPC11,
TRAPPC12, TRAPPC2, TRAPPC2L, TRAPPC3, TRAPPC4, TRAPPC5, TRAPPC6B, TRAPPC8, TRAPPC9, TREM1, TREM2, TRH, TRIB1, TRIB2, TRIM14, TRIM15, TRIM16, TRIM16L, TRIM2, TRIM22, TRIM23, TRIM24, TRIM25, TRIM26, TRIM27,
TRIM28, TRIM29, TRIM3, TRIM32, TRIM33, TRIM35, TRIM36, TRIM37, TRIM38, TRIM39, TRIM4, TRIM41, TRIM44, TRIM47, TRIM5, TRIM52, TRIM56, TRIM58, TRIM59, TRIM62, TRIM65, TRIM68, TRIM69, TRIM73, TRIM74,
TRIM8, TRIM9, TRIO, TRIOBP, TRIP10, TRIP11, TRIP12, TRIP4, TRIP6, TRIR, TRIT1, TRMT1, TRMT10A, TRMT10B, TRMT10C, TRMT11, TRMT112, TRMT13, TRMT1L, TRMT2A, TRMT2B, TRMT5, TRMT6, TRMU, TRNAU1AP,
TRNT1, TRO, TRPC1, TRPM1, TRPM2, TRPM3, TRPM5, TRPM7, TRPS1, TRPT1, TRPV2, TRRAP, TRUB1, TRUB2, TSBP1, TSC1, TSC2, TSC22D1, TSC22D2, TSC22D3, TSC22D4, TSEN15, TSEN2, TSEN34, TSEN54,
TSFM, TSG101, TSGA13, TSHZ1, TSHZ2, TSHZ3, TSKU, TSLIG2, TSLIG3A, TSLIG3B, TSLIG3C, TSN, TSNAX, TSNAXIP1, TSPAN13, TSPAN14, TSPAN15, TSPAN17, TSPAN18, TSPAN2, TSPAN31, TSPAN32, TSPAN33, TSPAN5, TSPAN6,
TSPAN7, TSPAN8, TSPAN9, TSPO, TSPOAP1, TSPYL1, TSPYL2, TSPYL4, TSPYL5, TSR1, TSR2, TSR3, TSSC4, TSSK3, TST, TSTD1, TSTD2, TTBK1, TTBK2, TTC1, TTC13, TTC14, TTC17, TTC19, TTC21B,
TTC23, TTC3, TTC31, TTC33, TTC38, TTC39B, TTC39C, TTC4, TTC5, TTC6, TTC7A, TTC7B, TTC8, TTC9, TTC9B, TTC9C, TTF2, TTI2, TTK, TTL, TTLL1, TTLL11, TTLL12, TTLL5, TTLL7,
TTN, TTPAL, TTR, TTYH1, TTYH2, TTYH3, TUB, TUBA1A, TUBA1B, TUBA1C, TUBA3C, TUBA3D, TUBA3E, TUBA4A, TUBA8, TUBAL3, TUBB, TUBB1, TUBB2A, TUBB2B, TUBB3, TUBB4A, TUBB4B, TUBB6, TUBB8,
TUBD1, TUBE1, TUBG1, TUBG2, TUBGCP2, TUBGCP3, TUBGCP4, TUBGCP5, TUBGCP6, TUFM, TULP3, TULP4, TUSC1, TUSC2, TUT1, TUT4, TUT7, TVP23C, TWF1, TWF2, TWIST2, TWSG1, TXLNA, TXLNB, TXLNG,
TXN, TXN2, TXNDC11, TXNDC12, TXNDC15, TXNDC17, TXNDC2, TXNDC5, TXNDC8, TXNDC9, TXNIP, TXNL1, TXNL4A, TXNL4B, TXNRD1, TXNRD2, TYK2, TYMP, TYMS, TYRO3, TYROBP, TYW1, TYW2, TYW3, TYW5,
U2AF1, U2AF1L4, U2AF2, U2SURP, UACA, UAP1, UAP1L1, UBA1, UBA2, UBA3, UBA5, UBA52, UBA6, UBAC1, UBAC2, UBALD1, UBALD2, UBAP1, UBAP2, UBAP2L, UBB, UBC, UBE2A, UBE2B, UBE2C,
UBE2D1, UBE2D2, UBE2D3, UBE2D4, UBE2E2, UBE2E3, UBE2F, UBE2G1, UBE2H, UBE2I, UBE2J1, UBE2K, UBE2L3, UBE2L6, UBE2M, UBE2N, UBE2NL, UBE2O, UBE2Q1, UBE2Q2, UBE2R2, UBE2S, UBE2V1, UBE2V2, UBE2W,
UBE2Z, UBE3A, UBE3B, UBE3C, UBE4A, UBE4B, UBFD1, UBIAD1, UBL3, UBL4A, UBL5, UBL7, UBLCP1, UBN1, UBN2, UBP1, UBQLN1, UBQLN2, UBQLN4, UBR1, UBR2, UBR3, UBR4, UBR7, UBTD1,
UBTD2, UBTF, UBXN1, UBXN10, UBXN11, UBXN2A, UBXN4, UBXN6, UBXN7, UCHL1, UCHL3, UCHL5, UCK1, UCKL1, UCP2, UCP3, UEVLD, UFC1, UFD1, UFL1, UFM1, UFSP2, UGCG, UGDH, UGGT1,
UGGT2, UGP2, UGT8, UHRF2, UIMC1, ULBP1, ULBP2, ULK1, ULK2, ULK3, UMPS, UNC119, UNC119B, UNC13A, UNC13B, UNC13D, UNC45A, UNC50, UNC5B, UNC5C, UNC80, UNC93B1, UNG, UNK, UNKL,
UPF1, UPF2, UPF3A, UPK1B, UPRT, UQCC1, UQCC2, UQCC3, UQCR10, UQCRB, UQCRC1, UQCRC2, UQCRFS1, UQCRH, UQCRQ, URB1, URGCP, URI1, URM1, UROD, UROS, USB1, USE1, USF2, USF3,
USH1C, USO1, USP1, USP10, USP11, USP12, USP13, USP14, USP15, USP17L10, USP17L13, USP17L15, USP17L18, USP17L20, USP17L21, USP17L25, USP17L26, USP17L27, USP17L28, USP17L29, USP17L30, USP17L5, USP18, USP19, USP2,
USP20, USP21, USP22, USP24, USP25, USP3, USP30, USP31, USP32, USP33, USP34, USP35, USP36, USP37, USP38, USP39, USP4, USP40, USP42, USP43, USP46, USP47, USP49, USP5, USP53,
USP54, USP6, USP6NL, USP7, USP8, USP9X, USP9Y, USPL1, UST, UTP14A, UTP14C, UTP15, UTP20, UTP23, UTP25, UTP3, UTP4, UTP6, UTRN, UTS2, UTY, UVRAG, UXS1, UXT, VAC14,
VAMP1, VAMP2, VAMP3, VAMP4, VAMP5, VAMP7, VAMP8, VANGL2, VAPA, VAPB, VARS1, VARS2, VASH1, VASN, VASP, VAT1, VAT1L, VAV1, VAV3, VAX1, VBP1, VCAM1, VCAN, VCF1, VCL,
VCP, VCPIP1, VCPKMT, VDAC1, VDAC2, VDAC3, VEGFA, VEGFB, VEZF1, VEZT, VGF, VHL, VIL1, VILL, VIM, VIPAS39, VIRMA, VIT, VKORC1, VKORC1L1, VLDLR, VMA12, VMA21, VMP1, VN1R1,
VOPP1, VPS13A, VPS13B, VPS13C, VPS13D, VPS16, VPS18, VPS25, VPS26A, VPS26B, VPS26C, VPS28, VPS29, VPS33A, VPS33B, VPS35, VPS35L, VPS36, VPS37A, VPS37B, VPS37C, VPS39, VPS41, VPS45, VPS4A,
VPS4B, VPS50, VPS51, VPS52, VPS53, VPS54, VPS72, VPS8, VPS9D1, VRK3, VSIG10L, VSIG4, VSIR, VSNL1, VSTM2A, VSTM4, VTA1, VTI1A, VTI1B, VWA1, VWA3A, VWA3B, VWA5A, VWA8, VWF,
VXN, WAC, WAPL, WARS1, WARS2, WAS, WASF1, WASF2, WASF3, WASH4P, WASH6P, WASHC2A, WASHC3, WASHC4, WASHC5, WASL, WBP1, WBP11, WBP1L, WBP2, WBP2NL, WDFY1, WDFY2, WDFY3, WDR1,
WDR11, WDR12, WDR13, WDR17, WDR18, WDR20, WDR24, WDR26, WDR31, WDR33, WDR35, WDR36, WDR37, WDR41, WDR43, WDR44, WDR45, WDR45B, WDR46, WDR47, WDR48, WDR49, WDR5, WDR54, WDR55,
WDR59, WDR6, WDR7, WDR70, WDR74, WDR75, WDR77, WDR81, WDR82, WDR83, WDR86, WDR87, WDR90, WDR91, WDSUB1, WDTC1, WEE1, WFDC3, WFIKKN2, WFS1, WHAMM, WHR1, WHRN, WIPF1, WIPF2,
WIPI1, WIPI2, WIZ, WLS, WNK1, WNK2, WNK3, WNK4, WNT10A, WNT4, WNT5B, WNT6, WRNIP1, WSB1, WSB2, WSCD1, WTAP, WWC1, WWC2, WWC3, WWOX, WWP1, WWP2, WWTR1, XAF1,
XAGE3, XBP1, XDH, XIAP, XIRP2, XKR8, XPA, XPC, XPNPEP1, XPNPEP3, XPO1, XPO4, XPO5, XPO6, XPO7, XPOT, XPR1, XRCC1, XRCC3, XRCC4, XRCC5, XRCC6, XRN1, XRN2, XRRA1,
XTBD1, XYLT1, XYLT2, YAE1, YAF2, YAP1, YARS1, YARS2, YBEY, YBX1, YBX2, YBX3, YEATS2, YES1, YIF1A, YIF1B, YIPF2, YIPF3, YIPF4, YIPF5, YIPF6, YJU2, YJU2B, YKT6, YLPM1,
YME1L1, YOD1, YPEL1, YS003, YTHDC2, YTHDF1, YTHDF2, YWHAB, YWHAE, YWHAG, YWHAH, YWHAQ, YWHAZ, YY1, YY1AP1, ZBBX, ZBED1, ZBED4, ZBED5, ZBTB1, ZBTB10, ZBTB11, ZBTB14, ZBTB16, ZBTB18,
ZBTB20, ZBTB21, ZBTB22, ZBTB24, ZBTB25, ZBTB3, ZBTB33, ZBTB34, ZBTB35, ZBTB37, ZBTB4, ZBTB44, ZBTB45, ZBTB47, ZBTB6, ZC2HC1A, ZC3H10, ZC3H11A, ZC3H12A, ZC3H12C, ZC3H12D, ZC3H13, ZC3H14, ZC3H15, ZC3H18,
ZC3H4, ZC3H7A, ZC3H7B, ZC3HAV1, ZC4H2, ZCCHC14, ZCCHC17, ZCCHC24, ZCCHC3, ZCCHC8, ZCRB1, ZDBF2, ZDHHC1, ZDHHC11, ZDHHC12, ZDHHC14, ZDHHC15, ZDHHC16, ZDHHC17, ZDHHC18, ZDHHC2, ZDHHC20, ZDHHC21, ZDHHC22, ZDHHC3,
ZDHHC4, ZDHHC5, ZDHHC6, ZDHHC7, ZDHHC8, ZEB1, ZEB2, ZER1, ZFAND1, ZFAND2A, ZFAND2B, ZFAND3, ZFAND5, ZFAND6, ZFC3H1, ZFHX2, ZFHX3, ZFHX4, ZFP1, ZFP3, ZFP36, ZFP36L1, ZFP36L2, ZFP41, ZFP57,
ZFP62, ZFP64, ZFP69, ZFP91, ZFPL1, ZFPM1, ZFR, ZFR2, ZFTRAF1, ZFX, ZFY, ZFYVE1, ZFYVE16, ZFYVE19, ZFYVE21, ZFYVE26, ZFYVE27, ZFYVE9, ZG16B, ZGRF1, ZHX1, ZHX2, ZHX3, ZIC1, ZIC2,
ZIC3, ZIC4, ZIK1, ZKSCAN1, ZKSCAN5, ZKSCAN7, ZMAT1, ZMAT2, ZMAT3, ZMAT5, ZMIZ1, ZMPSTE24, ZMYM1, ZMYM2, ZMYM3, ZMYM4, ZMYM5, ZMYM6, ZMYND19, ZMYND8, ZNF106, ZNF117, ZNF12, ZNF141, ZNF142,
ZNF143, ZNF146, ZNF148, ZNF169, ZNF174, ZNF185, ZNF189, ZNF195, ZNF200, ZNF205, ZNF207, ZNF211, ZNF213, ZNF217, ZNF219, ZNF222, ZNF224, ZNF229, ZNF230, ZNF232, ZNF235, ZNF236, ZNF24, ZNF248, ZNF25,
ZNF254, ZNF26, ZNF263, ZNF264, ZNF267, ZNF273, ZNF275, ZNF280D, ZNF281, ZNF282, ZNF287, ZNF292, ZNF3, ZNF302, ZNF317, ZNF318, ZNF32, ZNF322, ZNF329, ZNF331, ZNF335, ZNF337, ZNF341, ZNF346, ZNF347,
ZNF354A, ZNF354B, ZNF354C, ZNF358, ZNF362, ZNF365, ZNF37A, ZNF384, ZNF385A, ZNF394, ZNF397, ZNF398, ZNF408, ZNF410, ZNF417, ZNF423, ZNF426, ZNF428, ZNF436, ZNF438, ZNF439, ZNF44, ZNF441, ZNF442, ZNF443,
ZNF444, ZNF445, ZNF451, ZNF460, ZNF462, ZNF479, ZNF485, ZNF488, ZNF496, ZNF502, ZNF503, ZNF507, ZNF511, ZNF512, ZNF513, ZNF514, ZNF518B, ZNF521, ZNF524, ZNF529, ZNF532, ZNF534, ZNF536, ZNF541, ZNF543,
ZNF547, ZNF555, ZNF557, ZNF558, ZNF562, ZNF565, ZNF566, ZNF567, ZNF574, ZNF575, ZNF576, ZNF577, ZNF579, ZNF580, ZNF583, ZNF584, ZNF585B, ZNF586, ZNF587, ZNF589, ZNF595, ZNF597, ZNF608, ZNF609, ZNF611,
ZNF618, ZNF621, ZNF622, ZNF626, ZNF629, ZNF638, ZNF644, ZNF649, ZNF652, ZNF653, ZNF654, ZNF660, ZNF664, ZNF672, ZNF680, ZNF687, ZNF689, ZNF69, ZNF692, ZNF700, ZNF703, ZNF706, ZNF710, ZNF711, ZNF713,
ZNF714, ZNF746, ZNF75A, ZNF76, ZNF764, ZNF768, ZNF770, ZNF771, ZNF773, ZNF777, ZNF780A, ZNF780B, ZNF786, ZNF788P, ZNF79, ZNF791, ZNF799, ZNF8, ZNF800, ZNF808, ZNF823, ZNF827, ZNF83, ZNF830, ZNF839,
ZNF841, ZNF844, ZNF852, ZNF862, ZNF875, ZNF90, ZNF92, ZNFX1, ZNG1A, ZNG1B, ZNG1E, ZNG1F, ZNHIT1, ZNHIT3, ZNHIT6, ZNRD2, ZNRF2, ZPR1, ZRANB1, ZRANB2, ZRANB3, ZRSR2, ZSCAN1, ZSCAN18, ZSCAN29,
ZSWIM1, ZSWIM5, ZSWIM6, ZSWIM8, ZW10, ZXDA, ZXDC, ZYG11B, ZYX, ZZEF1, ZZZ3
